Organism: Homo sapiens
Source: DisGeNET, all sources
Class: Finding

Score 0.1 to 0.3 (42):
- ATP6V1B2 (ATPase H+ transporting V1 subunit B2)
- BRAF (B-Raf proto-oncogene, serine/threonine kinase)
- CBL (Cbl proto-oncogene)
- DNMT3A (DNA methyltransferase 3 alpha)
- EXT1 (exostosin glycosyltransferase 1)
- EZH2 (enhancer of zeste 2 polycomb repressive complex 2 subunit)
- FBN1 (fibrillin 1)
- FBN2 (fibrillin 2)
- HRAS (HRas proto-oncogene, GTPase)
- KIF11 (kinesin family member 11)
- MGP (matrix Gla protein)
- NBN (nibrin)
- NRAS (NRAS proto-oncogene, GTPase)
- OCRL (OCRL inositol polyphosphate-5-phosphatase)
- PBX1 (PBX homeobox 1)
- PPP1CB (protein phosphatase 1 catalytic subunit beta)
- PTPN11 (protein tyrosine phosphatase non-receptor type 11)
- RPS6KA3 (ribosomal protein S6 kinase A3)
- SOS1 (SOS Ras/Rac guanine nucleotide exchange factor 1)
- MAP3K7 (mitogen-activated protein kinase kinase kinase 7)
- TALDO1 (transaldolase 1)
- TFAP2A (transcription factor AP-2 alpha)
- TRPS1 (transcriptional repressor GATA binding 1)
- UBE2A (ubiquitin conjugating enzyme E2 A)
- SHOC2 (SHOC2 leucine rich repeat scaffold protein)
- NAA10 (N-alpha-acetyltransferase 10, NatA catalytic subunit)
- OFD1 (OFD1 centriole and centriolar satellite protein)
- EED (embryonic ectoderm development)
- DPM2 (dolichyl-phosphate mannosyltransferase subunit 2, regulatory)
- EFTUD2 (elongation factor Tu GTP binding domain containing 2)
- MED12 (mediator complex subunit 12)
- CHSY1 (chondroitin sulfate synthase 1)
- SUZ12 (SUZ12 polycomb repressive complex 2 subunit)
- KCNK4 (potassium two pore domain channel subfamily K member 4)
- PAM16 (presequence translocase associated motor 16)
- PIGT (phosphatidylinositol glycan anchor biosynthesis class T)
- SETD5 (SET domain containing 5)
- SMOC1 (SPARC related modular calcium binding 1)
- NSD1 (nuclear receptor binding SET domain protein 1)
- PIGS (phosphatidylinositol glycan anchor biosynthesis class S)
- ARID2 (AT-rich interaction domain 2)
- EBF3 (EBF transcription factor 3)

Disease: Deep philtrum
UMLS: C1839797
